nuclear migration involved in conjugation with cellular fusion
Schizosaccharomyces pombe, Gene Ontology annotations

The microtubule-based movement of nuclei towards one another as a prelude to karyogamy in organisms undergoing conjugation with cellular fusion.

Identifier: GO:0000743
Synonyms: nuclear congression
Parent terms: is a nuclear migration along microtubule; part of conjugation with cellular fusion
Aspect: biological process
Evidence codes: IBA biological aspect of ancestor; IMP mutant phenotype

Genes annotated directly (6):
- dhc1 (dynein heavy chain, minus-end directed microtubule motor Dhc1): involved in, IMP PMID:11907273; IMP PMID:25869666
- dlc1 (dynein light chain Dlc1): involved in, IMP PMID:11907273
- dli1 (meiotic dynein intermediate light chain Dli1/Dil1): involved in, IMP PMID:25869666
- klp2 (kinesin-14 family minus-end directed microtubule motor Klp2): involved in, IMP PMID:25869666
- mal3 (microtubule-binding protein Mal3): involved in, IMP PMID:23755176
- ssm4 (dynactin microtubule-binding subunit, p150-Glued Ssm4): involved in, IBA
